Organism: Bos taurus
Source: Gene Ontology annotations
Aspect: biological process
Evidence codes: IBA biological aspect of ancestor; IEA electronic annotation; ISS sequence or structural similarity

Genes annotated directly (4):
- CD6 (CD6 molecule): involved in, IEA
- CD81 (CD81 molecule): involved in, ISS
- MSN (moesin): involved in, ISS; IEA
- PRF1 (perforin 1): involved in, IBA; IEA

GO term: immunological synapse formation
The formation of an area of close contact between a lymphocyte (T-, B-, or natural killer cell) and a target cell through the clustering of particular signaling and adhesion molecules and their associated membrane rafts on both the lymphocyte and target cell, which facilitates activation of the lymphocyte, transfer of membrane from the target cell to the lymphocyte, and in some situations killing of the target cell through release of secretory granules and/or death-pathway ligand-receptor interaction.
Identifier: GO:0001771
Synonyms: formation of immunological synapse
Parent terms: is a cell-cell recognition; part of lymphocyte activation
